# pyrimidine dimer repair by nucleotide-excision repair (GO:0000720)

Organism: Rattus norvegicus
Source: miEAA, GO Annotations indirect mature

microRNAs (6):
rno-miR-138-5p, rno-miR-9a-5p, rno-miR-93-5p, rno-miR-140-5p, rno-miR-200a-3p, rno-miR-34a-5p
